L-ascorbic acid metabolic process (GO:0019852)
Mus musculus, miEAA, GO Annotations indirect mature

microRNAs (7):
mmu-miR-200a-3p, mmu-miR-141-3p, mmu-miR-26a-5p, mmu-miR-34b-5p, mmu-let-7b-5p, mmu-miR-181a-5p, mmu-miR-340-5p
